North Carolina macular dystrophy
Homo sapiens, Enrichr library Rare Diseases GeneRIF ARCHS4 Predictions

Set type: genes associated with a disease
Resource: https://www.ncbi.nlm.nih.gov/gene/about-generif

Genes (200):
A1CF, A2M, ABCB4, ABCC2, ABCC6, ABCG8, ACOX2, ACSL4, ACSM5, ACSS3, ADH1A, ADH1B, ADH6, AFM, AGFG2, AGT, AGXT, AGXT2, AHSG, AKR1C4, ALB, ALDH4A1, AMBP, ANG, ANGPTL3,
AOX1, APCS, APOA2, APOA5, APOB, APOC1, APOC2, APOC3, APOC4-APOC2, APOH, APOM, ARG1, ARHGEF10L, ASGR1, ASGR2, ATRN, BAAT, BHMT2, BOK, C1R, C1RL, C1S, C2, C2orf72, C3,
C4A, C4B, C4BPA, C4B_2, C5, C6, C8A, C8B, CERS2, CES1, CFB, CFHR2, CFHR3, CFHR4, CFHR5, CFI, COL27A1, CP, CPB2, CYP27A1, CYP2C8, CYP2C9, CYP2D6, DPYS, EPAS1,
EPHX1, F11, F13B, F2, F5, F7, F9, FGA, FGB, FGG, FGL1, FMO5, FTCD, G6PC1, GAA, GJB1, GLTPD2, GLUD1, H6PD, HAO1, HDLBP, HGD, HGFAC, HNF4A, HNMT,
HP, HPD, HPN, HPR, HPX, HRG, HSD17B6, HYAL1, IGFBP1, IL13RA1, INHBC, ITIH1, ITIH2, ITIH3, ITIH4, KNG1, LAMB2, LAMP1, LGALS3BP, LRP1, LRP5, MAOB, MAT1A, MBL2, MGAT4B,
MLXIPL, MST1, MST1P2, MTND4P20, NAGLU, NFE2L1, NOMO1, NOMO2, NR1H4, NUCB1, OAF, ORM1, ORM2, ORMDL3, P4HB, PAH, PC, PCK2, PCSK6, PCYT2, PLG, PON1, POR, PROC, PRODH2,
PROS1, PXDC1, RARRES2, RBP4, RP11-903H12.5, RP4-608O15.3, RP5-966M1.6, RRBP1, SAA4, SDF4, SEC16B, SELENOP, SEMA4G, SERPINA1, SERPINA11, SERPINA3, SERPINA4, SERPINA5, SERPINA7, SERPINC1, SERPIND1, SERPINF1, SERPINF2, SERPING1, SLC12A4,
SLC22A1, SLC22A7, SLC2A2, SLC38A3, SLC39A14, SLC39A7, SLCO1B1, SLCO2B1, SNTB1, STEAP3, TDO2, TF, TM4SF5, TM9SF4, TMBIM1, TMEM37, TMEM63B, TMPRSS6, TMT1A, TNS3, UGT1A4, UGT2B10, UGT2B4, UGT2B7, VTN
